Organism: Homo sapiens
Source: Probes & Drugs

Targets (12):
- ADRA2A (adrenoceptor alpha 2A): biochemical pActivity 7.62
- CHRM1 (cholinergic receptor muscarinic 1): biochemical pActivity 5.17
- ADRA2B (adrenoceptor alpha 2B): biochemical pActivity 7.62
- ADRA1A (adrenoceptor alpha 1A): biochemical pActivity 5.92
- CHRM2 (cholinergic receptor muscarinic 2): biochemical pActivity 5.17
- ADRA1B (adrenoceptor alpha 1B): biochemical pActivity 5.92
- CHRM5 (cholinergic receptor muscarinic 5): biochemical pActivity 5.17
- ADRA1D (adrenoceptor alpha 1D): biochemical pActivity 5.92
- SLC6A2 (solute carrier family 6 member 2): biochemical pActivity 6.0
- CHRM4 (cholinergic receptor muscarinic 4): biochemical pActivity 5.17
- CHRM3 (cholinergic receptor muscarinic 3): biochemical pActivity 5.17
- ADRA2C (adrenoceptor alpha 2C): biochemical pActivity 7.62

Compound: Indol-1-yl-methyl-pyridin-4-yl-amine
